Organism: Macaca mulatta
Source: Gene Ontology annotations
Aspect: biological process
Evidence codes: IBA biological aspect of ancestor; IEA electronic annotation

Genes annotated directly (2):
- SLC26A5 (solute carrier family 26 member 5): involved in, IBA
- SLC26A7 (solute carrier family 26 member 7): involved in, IEA; IBA

Genes annotated directly: involved in, IEA (8):
SLC26A1 SLC26A10 SLC26A2 SLC26A3 SLC26A4 SLC26A6 SLC26A8 SLC26A9

GO term: oxalate transport
The directed movement of oxalate into, out of or within a cell, or between cells, by means of some agent such as a transporter or pore. Oxalate, or ethanedioic acid, occurs in many plants and is highly toxic to animals.
Identifier: GO:0019532
Synonyms: ethanedioate transport; ethanedioic acid transport; oxalic acid transport
Parent terms: is a dicarboxylic acid transport
